myoblast migration (GO:0051451)
Rattus norvegicus, miEAA, GO Annotations indirect mature

microRNAs (2):
rno-miR-1-3p, rno-miR-206-3p
